Organism: Rattus norvegicus
Source: Reactome, Enrichment Map gene sets
Note: members projected from human orthologs

Genes (12):
Btc, Erbb2, Erbb4, Ereg, Grb2, Hbegf, Hras, Kras, Nras, Nrg2, Nrg3, Sos1

Pathway: GRB2 events in ERBB2 signaling
Identifier: 10185957
